Papillary renal cell carcinoma
Homo sapiens, Human Phenotype Ontology gene annotations

The presence of renal cell carcinoma in the renal papilla.

Identifier: HP:0006766
Parent terms: is a Renal cell carcinoma
Child terms with annotated genes: Papillary renal cell carcinoma type 2 (1)

Genes with this phenotype in their diseases (7):
- LMNA (lamin A/C): LMNA-related cardiocutaneous progeria syndrome (ORPHA:363618, very frequent)
- MET (MET proto-oncogene, receptor tyrosine kinase): hereditary papillary renal cell carcinoma (OMIM:605074)
- CDC73 (cell division cycle 73): hyperparathyroidism 2 with jaw tumors (OMIM:145001)
- HABP2 (hyaluronan binding protein 2): Familial papillary or follicular thyroid carcinoma (ORPHA:319487, occasional)
- MINPP1 (multiple inositol-polyphosphate phosphatase 1): Familial papillary or follicular thyroid carcinoma (ORPHA:319487, occasional)
- FOXE1 (forkhead box E1): Familial papillary or follicular thyroid carcinoma (ORPHA:319487, occasional)
- PRCC (proline rich mitotic checkpoint control factor): hereditary papillary renal cell carcinoma (OMIM:605074)

Further genes annotated to more specific terms (1):
FH
